# MMV666021

Organism: Homo sapiens
Source: Probes & Drugs

Targets (10):
- AGTR1 (angiotensin II receptor type 1): biochemical pActivity 5.54
- TSHR (thyroid stimulating hormone receptor): biochemical pActivity 5.3
- TP53 (tumor protein p53): biochemical pActivity 6.35
- NPC1 (NPC intracellular cholesterol transporter 1): biochemical pActivity 5.95
- RAB9A (RAB9A, member RAS oncogene family): biochemical pActivity 6.1
- RORC (RAR related orphan receptor C): biochemical pActivity 5.82
- HPGDS (hematopoietic prostaglandin D synthase): biochemical pActivity 5.42
- PKM (pyruvate kinase M1/2): biochemical pActivity 4.9
- PHKA2 (phosphorylase kinase regulatory subunit alpha 2): biochemical pActivity 5.07
- MAPK1 (mitogen-activated protein kinase 1): biochemical pActivity 4.6
